GO term: regulation of glutamate secretion, neurotransmission
Species: Homo sapiens
Database: Gene Ontology annotations
Description: Any process that modulates the frequency, rate or extent of glutamate secretion, neurotransmission.
Identifier: GO:1903294
Parent terms: is a regulation of glutamate secretion; is a regulation of neurotransmitter secretion; is a regulation of synaptic transmission, glutamatergic
Regulates: regulates glutamate secretion, neurotransmission
Child terms with annotated genes: positive regulation of glutamate secretion, neurotransmission (4)
Aspect: biological process
Evidence codes: IEA electronic annotation; ISS sequence or structural similarity

Genes annotated directly (1):
- SLC38A2 (solute carrier family 38 member 2): involved in, ISS; IEA

Further genes annotated to more specific terms (4):
- RAB3GAP1 (RAB3 GTPase activating protein catalytic subunit 1)
- STXBP1 (syntaxin binding protein 1)
- KMO (kynurenine 3-monooxygenase)
- DTNBP1 (dystrobrevin binding protein 1)
